Adipocyte
Homo sapiens, Enrichr library Human Gene Atlas

Set type: genes expressed above or below average in a tissue or tissue sample
Resource: http://biogps.org/downloads/

Genes (181):
ABHD4, ACACB, ACHE, ACLY, ACO1, ACSL1, ACSS2, ADAMTS2, ADAMTS5, ADH1B, ADIPOQ, AGPAT2, AKR1C1, AKR1C2, AKR1C3, AOC3, AOX1, APPL2, AQP7, AR, ASPH, ATP2B4, B3GALNT2, C11ORF48, C1QTNF9,
C1S, CAV1, CCDC80, CCN5, CD248, CDH26, CHI3L2, CHRDL1, CIDEC, CILP, CLIC4, COL11A1, COL12A1, COL1A1, COL1A2, COL20A1, COL5A3, COL6A1, COL6A2, COL6A3, COMP, COPS8, COPZ2, CPM, CRLF1,
CRTAP, CSF1, CSMD1, CTSK, CYB5R3, CYBRD1, DBI, DCN, DDR2, DECR1, DGAT2, DKK1, DLAT, DPT, DUSP4, EBF1, ECHDC1, EHD2, ELOVL6, EN1, ETFDH, FABP4, FADS1, FASN, FBLN2,
FBLN5, FERMT2, FKBP5, FKBP9, FN1, FSTL1, FZD4, G0S2, GAS6, GBE1, GHR, GLUL, GPAM, GPD1, GYG2, HADH, HEBP2, HOXC10, HOXC6, HSD17B12, INSIG1, ITGA7, ITGB5, ITGBL1, LAMA2,
LAMB1, LAMC1, LGALS12, LIPE, LOC100129500, LOC100292959, LPAR1, LPCAT3, LPIN1, LPL, LRP1, MCAM, ME1, MEDAG, MFAP5, MFGE8, MGP, MGST1, MME, MMP2, MTARC1, MVD, MXRA8, NID1, NMB,
NQO1, NR1H3, NSDHL, OLFML2A, OLFML3, OMD, PALLD, PARVA, PCDH18, PCOLCE2, PCYOX1, PDGFD, PDGFRA, PDGFRB, PEX19, PHLDA3, PLIN1, PLIN2, PM20D2, PODN, PPARG, PPIH, PRDX6, PRRX1, PRXL2A,
PTPRG, RAI2, RBSN, RECK, RETSAT, RHOQ, RHOV, RNASE4, ROR1, SCD, SEPTIN11, SLC7A6, SLIT3, SMIM3, SNED1, SORT1, SOS1, SRPX, SRPX2, TBC1D16, THRSP, TIMP1, TIMP4, TK2, TMEM135,
TMT1A, TPM4, TSKU, UBE2V2, VKORC1L1, WDFY3
